# GPI anchor biosynthetic process

Organism: Nakaseomyces glabratus CBS 138
Source: Gene Ontology annotations
Aspect: biological process
Evidence codes: IEA electronic annotation; ISS sequence or structural similarity

The chemical reactions and pathways resulting in the formation of a glycosylphosphatidylinositol (GPI) anchor that attaches some membrane proteins to the lipid bilayer of the cell membrane. The phosphatidylinositol group is linked via the C-6 hydroxyl residue of inositol to a carbohydrate chain which is itself linked to the protein via an ethanolamine phosphate group, its amino group forming an amide linkage with the C-terminal carboxyl of the protein. Some GPI anchors have variants on this canonical linkage.

Genes annotated directly (5):
- CAGL0B02233g: acts upstream of or within, IEA
- CAGL0F03597g: acts upstream of or within, IEA
- CAGL0L00979g: acts upstream of or within, IEA
- GPI14 (glycosylphosphatidylinositol-alpha 1,4 mannosyltransferase I): acts upstream of or within, ISS PMID:41295199
- PBN1 (Pbn1p): acts upstream of or within, ISS PMID:41295199

Identifier: GO:0006506
Synonyms: glycosylphosphatidylinositol biosynthesis; glycosylphosphatidylinositol biosynthetic process; GPI anchor anabolism; GPI anchor biosynthesis; GPI anchor formation; GPI anchor synthesis
Parent terms: is a GPI anchor metabolic process; is a glycolipid biosynthetic process; is a glycerophospholipid biosynthetic process; part of GPI anchored protein biosynthesis
